Gene group: Ribosomal biogenesis factors
Species: Homo sapiens
Database: HGNC gene groups
Description: References: PMID:30638116, PMID:30670483, PMID:30638116, PMID:23973377.
Identifier: HGNC group 1729
Child terms with annotated genes: Large ribosomal subunit biogenesis complex (9); SSU processome (64)

Members (35):
- BUD23 (BUD23 rRNA methyltransferase and ribosome maturation factor)
- NAF1 (nuclear assembly factor 1 ribonucleoprotein)
- URB2 (URB2 ribosome biogenesis homolog)
- RRP7A (ribosomal RNA processing 7 homolog A)
- TSR3 (TSR3 ribosome maturation factor)
- RRP8 (ribosomal RNA processing 8)
- NIP7 (nucleolar pre-rRNA processing protein NIP7)
- DIMT1 (DIM1 rRNA methyltransferase and ribosome maturation factor)
- AK6 (adenylate kinase 6)
- MRTO4 (MRT4 homolog, ribosome maturation factor)
- BRIX1 (biogenesis of ribosomes BRX1)
- URB1 (URB1 ribosome biogenesis factor)
- RRP9 (ribosomal RNA processing 9, U3 small nucleolar RNA binding protein)
- RIOK2 (RIO kinase 2)
- RRP12 (ribosomal RNA processing 12 homolog)
- RIOK1 (RIO kinase 1)
- NOB1 (NIN1 (RPN12) binding protein 1 homolog)
- RIOK3 (RIO kinase 3)
- TSR1 (TSR1 ribosome maturation factor)
- RRP1 (ribosomal RNA processing 1)
- RRP1B (ribosomal RNA processing 1B)
- SBDS (SBDS ribosome maturation factor)
- RBIS (ribosomal biogenesis factor)
- EIF6 (eukaryotic translation initiation factor 6)
- EFL1 (elongation factor like GTPase 1)
- TSR2 (TSR2 ribosome maturation factor)
- NOP53 (NOP53 ribosome biogenesis factor)
- RRP15 (ribosomal RNA processing 15 homolog)
- PARN (poly(A)-specific ribonuclease)
- NSA2 (NSA2 ribosome biogenesis factor)
- TCOF1 (treacle ribosome biogenesis factor 1)
- SLX9 (SLX9 ribosome biogenesis factor)
- RRS1 (regulator of ribosome synthesis 1)
- PNO1 (partner of NOB1 homolog)
- RRP36 (ribosomal RNA processing 36)

Further genes annotated to more specific terms (71):
ABT1, BMS1, BOP1, BYSL, DCAF13, DDX10, DDX18, DDX47, DDX49, DDX52, DHX15, DHX37, DHX8, EIF4A3, EMG1, ESF1, FBL, FCF1, GPATCH2, HEATR1, IMP3, IMP4, KRR1, LAS1L, LTV1,
MPHOSPH10, NAT10, NGDN, NOC4L, NOL11, NOL6, NOL9, NOM1, NOP14, NOP56, NOP58, NOP9, NUCLEOLIN, PDCD11, PELP1, PES1, PINX1, PWP2, RACK1, RBM19, RCL1, RSL1D1, SENP3, SETX, SNU13,
TBL3, TEX10, UTP11, UTP14A, UTP14C, UTP15, UTP18, UTP20, UTP23, UTP25, UTP3, UTP4, UTP6, WASHC1, WDR12, WDR18, WDR3, WDR36, WDR43, WDR46, WDR75
